GO term: bone trabecula formation
Species: Sus scrofa
Database: Gene Ontology annotations
Description: The process of creating a trabecula in the bone. A trabecula is a tissue element in the form of a small beam, strut or rod.
Identifier: GO:0060346
Synonyms: bone trabeculation; skeletal trabecula formation; skeletal trabeculation
Parent terms: is a trabecula formation; part of skeletal system morphogenesis; part of bone trabecula morphogenesis
Aspect: biological process
Evidence codes: IEA electronic annotation

Genes annotated directly (1):
- FBN2 (fibrillin 2): involved in, IEA
